Organism: Homo sapiens
Source: BloodGen3 blood transcription modules
Method: co-expression across 16 blood transcriptome conditions

Genes (15):
MID2 MSC TMCO4 LINC00239 KNSTRN EVA1C ABT1 SLX9 SYNGR1 DRC9 PPP2R2B PPM1K THUMPD3 CELSR3 SLAMF7

Module: M16.106
Module aggregate: A8
